GO term: larval behavior
Species: Caenorhabditis elegans
Database: Gene Ontology annotations
Description: Behavior in a larval form of an organism, an immature organism that must undergo metamorphosis to assume adult characteristics.
Identifier: GO:0030537
Synonyms: larval behaviour
Parent terms: is a behavior
Child terms with annotated genes: larval locomotory behavior (1); larval feeding behavior (11); larval foraging behavior (3)
Aspect: biological process
Evidence codes: IEA electronic annotation

Genes annotated directly (1):
- egl-3 (Neuroendocrine convertase 2): involved in, IEA

Further genes annotated to more specific terms (14):
csk-1, daf-1, daf-4, daf-7, act-5, daf-2, unc-42, mksr-1, eat-2, mksr-2, egl-4, egl-21, unc-31, nphp-4
